Organism: Rattus norvegicus
Source: Gene Ontology annotations
Aspect: biological process
Further genes annotated only to more specific terms: 378
Evidence codes: IBA biological aspect of ancestor; ISO sequence orthology

Genes annotated directly (1):
- Dicer1 (dicer 1 ribonuclease III): acts upstream of or within, ISO

Genes annotated directly: involved in, IBA (5):
Ago2 Ago3 Ago4 Mov10 Mov10l1

GO term: regulatory ncRNA-mediated post-transcriptional gene silencing
A posttranscriptional gene silencing pathway in which regulatory RNAs elicit silencing of specific target genes, either by mRNA destabilization or inhibition of translation.
Identifier: GO:0035194
Synonyms: ncRNA-mediated post-transcriptional gene silencing; posttranscriptional gene silencing by RNA; RNA-dependent post-transcriptional gene silencing; RNA-mediated post-transcriptional gene silencing; RNA-mediated posttranscriptional gene silencing
Parent terms: is a post-transcriptional gene silencing; is a regulatory ncRNA-mediated gene silencing
Child terms with annotated genes: lncRNA-mediated post-transcriptional gene silencing (3); miRNA-mediated post-transcriptional gene silencing (376); siRNA-mediated post-transcriptional gene silencing (1); piRNA-mediated gene silencing by mRNA destabilization (5)
